Gene list: urea cycle disorder
Species: Homo sapiens
Database: Harmonizome dataset DISEASES Text-mining Gene-Disease Association Evidence Scores
Description: An amino acid metabolic disorder that involves a deficiency of one of the enzymes in the urea cycle which is responsible for removing ammonia from the blood stream. (Human Disease Ontology, DOID_9267)
Set type: disease
Association: gene-disease associations from automated text-mining of biomedical literature
Measurement: association by text-mining

Genes (68):
- OTC (ornithine transcarbamylase)
- ASS1 (argininosuccinate synthase 1)
- ASL (argininosuccinate lyase)
- NAGS (N-acetylglutamate synthase)
- ARG1 (arginase 1)
- CPS1 (carbamoyl-phosphate synthase 1)
- TSPAN7 (tetraspanin 7)
- SLC25A13 (solute carrier family 25 member 13)
- UPB1 (beta-ureidopropionase 1)
- HMGCL (3-hydroxy-3-methylglutaryl-CoA lyase)
- DYNLT3 (dynein light chain Tctex-type 3)
- RPGR (retinitis pigmentosa GTPase regulator)
- ACADS (acyl-CoA dehydrogenase short chain)
- NACC1 (nucleus accumbens associated 1)
- MID1IP1 (MID1 interacting protein 1)
- XK (X-linked Kx blood group antigen, Kell and VPS13A binding protein)
- OPLAH (5-oxoprolinase, ATP-hydrolysing)
- SLC7A7 (solute carrier family 7 member 7)
- MMD (monocyte to macrophage differentiation associated)
- MVD (mevalonate diphosphate decarboxylase)
- ABCB11 (ATP binding cassette subfamily B member 11)
- THEM5 (thioesterase superfamily member 5)
- PANK1 (pantothenate kinase 1)
- ENO3 (enolase 3)
- CUTA (cutA divalent cation tolerance homolog)
- ACADVL (acyl-CoA dehydrogenase very long chain)
- CYBB (cytochrome b-245 beta chain)
- MRPL49 (mitochondrial ribosomal protein L49)
- GALK1 (galactokinase 1)
- PLOD1 (procollagen-lysine,2-oxoglutarate 5-dioxygenase 1)
- GYPA (glycophorin A (MNS blood group))
- NT5E (5'-nucleotidase ecto)
- HPN (hepsin)
- UMPS (uridine monophosphate synthetase)
- HMOX2 (heme oxygenase 2)
- GK (glycerol kinase)
- HADH (hydroxyacyl-CoA dehydrogenase)
- FCER1A (Fc epsilon receptor Ia)
- APRT (adenine phosphoribosyltransferase)
- GSS (glutathione synthetase)
- ADSL (adenylosuccinate lyase)
- UGT1A3 (UDP glucuronosyltransferase family 1 member A3)
- PTS (6-pyruvoyltetrahydropterin synthase)
- UGT1A10 (UDP glucuronosyltransferase family 1 member A10)
- UGT1A8 (UDP glucuronosyltransferase family 1 member A8)
- UGT1A5 (UDP glucuronosyltransferase family 1 member A5)
- UGT1A4 (UDP glucuronosyltransferase family 1 member A4)
- GLS (glutaminase)
- ABCC2 (ATP binding cassette subfamily C member 2)
- UGT1A7 (UDP glucuronosyltransferase family 1 member A7)
- UGT1A9 (UDP glucuronosyltransferase family 1 member A9)
- MMUT (methylmalonyl-CoA mutase)
- DNAH8 (dynein axonemal heavy chain 8)
- SERPINA7 (serpin family A member 7)
- BECN1 (beclin 1)
- GPX5 (glutathione peroxidase 5)
- GPX4 (glutathione peroxidase 4)
- GPX1 (glutathione peroxidase 1)
- BCHE (butyrylcholinesterase)
- ACHE (acetylcholinesterase (Yt blood group))
- CAT (catalase)
- RPS6KB1 (ribosomal protein S6 kinase B1)
- GBA1 (glucosylceramidase beta 1)
- SOD2 (superoxide dismutase 2)
- PNP (purine nucleoside phosphorylase)
- SRPRA (SRP receptor subunit alpha)
- CHAT (choline O-acetyltransferase)
- DPYD (dihydropyrimidine dehydrogenase)
